Set: Decreased Cerebellar Granule Cell Number MP:0008924
Species: Mus musculus
Database: Enrichr library MGI Mammalian Phenotype Level 4 2024
Set type: genes associated with a phenotype
Resource: http://www.informatics.jax.org/

Genes (9):
Rpl27a Scn8a Prkab1 Psap Pura Rora Wdr81 Clcc1 Grid2
